Cheiromeles parvidens: curated Gene Ontology annotations
Source: UniProt-GOA
Evidence codes: ISS sequence or structural similarity

NADH dehydrogenase (ubiquinone) activity (molecular function, GO:0008137)
- MT-ND2 (NADH-ubiquinone oxidoreductase chain 2): enables, ISS

mitochondrial electron transport, NADH to ubiquinone (biological process, GO:0006120)
- MT-ND2: involved in, ISS

mitochondrial respiratory chain complex I assembly (biological process, GO:0032981)
- MT-ND2: involved in, ISS

mitochondrial inner membrane (cellular component, GO:0005743)
- MT-ND2: located in, ISS
